Organism: Bos taurus
Source: Gene Ontology annotations
Aspect: biological process
Evidence codes: IEA electronic annotation; ISS sequence or structural similarity

Genes annotated directly (1):
- GATA3 (GATA binding protein 3): involved in, ISS

Genes annotated directly: involved in, IEA (5):
FOXH1, GATA4, JAG1, SEMA3C, TBX20

Further genes annotated to more specific terms (3):
HAND1, HAND2, ZFPM2

GO term: cardiac right ventricle morphogenesis
The process in which the right cardiac ventricle is generated and organized.
Identifier: GO:0003215
Parent terms: is a cardiac ventricle morphogenesis
Child terms with annotated genes: cardiac right ventricle formation (2); right ventricular cardiac muscle tissue morphogenesis (1)
